# the Wnt/calcium signaling pathway

Organism: Rattus norvegicus
Source: Rat Genome Database Pathway Ontology annotations
Evidence codes: ISO sequence orthology

A Wnt mediated pathway that is involved in the regulation of cell-cell adhesion and motility.

Genes annotated directly (1):
- Wnt11 (Wnt family member 11): ISO PMID:15084607

Identifier: PW:0000199
Parent terms: is a Wnt signaling, non-canonical pathway
